# adult protocerebral bridge 1 glomerulus-fan-shaped body-round body type a neuron

Organism: Drosophila melanogaster
Source: Alliance of Genome Resources curated wild-type expression

Adult protocerebral bridge 1 glomerulus-fan-shaped body-round body neuron that does not display a phase-shift between the protocerebral bridge and the fan-shaped body (the PB glomerulus 5 cell maps to the central FB column) (Hulse et al., 2021). These cells are found in PB glomeruli 1-8, but not 9 (Wolff et al., 2015; Hulse et al., 2021). They usually target the round body contralateral to the PB glomerulus they innervate, but the glomerulus 1 cells target all three regions in the same hemisphere, though this may be the opposite hemisphere to the cell body position (Wolff et al., 2015; Hulse et al., 2021).

Genes expressed here (1):
- PlexB (Plexin B): (adult stage, in situ reporter) PMID:31564592

Identifier: FBbt:00111424
Synonyms: PBG1-8.s-FBl3,4,5.s.b-ROB.b; PFR_a
Parent terms: is a adult protocerebral bridge 1 glomerulus-fan-shaped body-round body neuron
